microRNA set: positive regulation of interferon-alpha production (GO:0032727)
Species: Mus musculus
Database: miEAA, GO Annotations indirect mature

microRNAs (81):
- mmu-miR-182-5p
- mmu-miR-3572-3p
- mmu-miR-466p-5p
- mmu-miR-466d-3p
- mmu-miR-9-5p
- mmu-miR-546
- mmu-miR-466k
- mmu-miR-15a-5p
- mmu-miR-17-5p
- mmu-miR-466i-5p
- mmu-miR-292a-5p
- mmu-miR-19b-3p
- mmu-miR-216b-5p
- mmu-miR-466b-3p
- mmu-miR-345-5p
- mmu-miR-382-5p
- mmu-miR-1187
- mmu-miR-297b-3p
- mmu-miR-27a-3p
- mmu-miR-3473d
- mmu-miR-466o-3p
- mmu-miR-298-5p
- mmu-miR-466m-3p
- mmu-miR-290a-5p
- mmu-miR-466c-3p
- mmu-miR-34b-5p
- mmu-miR-210-3p
- mmu-miR-125b-5p
- mmu-miR-3097-5p
- mmu-miR-709
- mmu-let-7e-5p
- mmu-miR-212-3p
- mmu-miR-3058-5p
- mmu-miR-466l-5p
- mmu-miR-466e-3p
- mmu-miR-466h-5p
- mmu-miR-329-3p
- mmu-miR-466e-5p
- mmu-miR-224-5p
- mmu-miR-216a-5p
- mmu-miR-466d-5p
- mmu-miR-669m-5p
- mmu-miR-5113
- mmu-miR-466f-3p
- mmu-miR-425-5p
- mmu-miR-511-3p
- mmu-miR-674-5p
- mmu-miR-466m-5p
- mmu-miR-125b-2-3p
- mmu-miR-203-3p
- mmu-miR-324-3p
- mmu-miR-467f
- mmu-miR-125a-5p
- mmu-miR-362-3p
- mmu-miR-467g
- mmu-miR-1a-3p
- mmu-miR-186-5p
- mmu-miR-3082-3p
- mmu-miR-669f-3p
- mmu-miR-466p-3p
- mmu-miR-3089-5p
- mmu-miR-466i-3p
- mmu-miR-146a-5p
- mmu-miR-466j
- mmu-miR-23a-3p
- mmu-miR-3102-3p
- mmu-miR-574-5p
- mmu-miR-3065-5p
- mmu-miR-1198-5p
- mmu-miR-466a-3p
- mmu-miR-149-5p
- mmu-miR-351-5p
- mmu-miR-669m-3p
- mmu-miR-142a-3p
- mmu-miR-466a-5p
- mmu-miR-1195
- mmu-miR-875-5p
- mmu-miR-1b-5p
- mmu-miR-466n-3p
- mmu-miR-297a-5p
- mmu-miR-466n-5p
